INA complex
Saccharomyces cerevisiae S288C, Gene Ontology annotations

A protein complex located in the inner membrane of mitochondria that is involved in the assembly of the peripheral (or stator) stalk of the mitochondrial proton-transporting ATP synthase (also known as the F1F0 ATP synthase). In budding yeast, this complex includes Ina22p and Ina17p.

Identifier: GO:1990524
Synonyms: INAC
Parent terms: is a inner mitochondrial membrane protein complex
Aspect: cellular component
Evidence codes: IDA direct assay; IPI physical interaction

Genes annotated directly (2):
- INA17 (Ina17p): part of, IDA PMID:24942160; IPI with INA22 PMID:24942160
- INA22 (Ina22p): part of, IDA PMID:24942160; IPI with INA17 PMID:24942160
